meiotic spindle checkpoint signaling
Drosophila melanogaster, Gene Ontology annotations

A signal transduction process that contributes to a cell cycle checkpoint that delays the metaphase/anaphase transition of a meiotic nuclear division until the spindle is correctly assembled and that the chromosomes are attached to the spindle.

Identifier: GO:0044779
Synonyms: intracellular signal transduction involved in meiotic spindle checkpoint; intracellular signal transduction pathway involved in meiotic spindle checkpoint; intracellular signaling cascade involved in meiotic spindle checkpoint; intracellular signaling pathway involved in meiotic spindle checkpoint; meiotic spindle checkpoint
Parent terms: is a spindle checkpoint signaling; is a meiotic cell cycle checkpoint signaling; is a negative regulation of metaphase/anaphase transition of meiotic cell cycle
Child terms with annotated genes: meiotic spindle assembly checkpoint signaling (1)
Aspect: biological process
Evidence codes: IMP mutant phenotype

Genes annotated directly (1):
- Mps1 (Monopolar spindle 1): involved in, IMP PMID:15823541
